Organism: Homo sapiens
Source: Enrichr library COMPARTMENTS Curated 2025
Set type: proteins located in a subcellular compartment
Resource: https://compartments.jensenlab.org/Search

Genes (180):
ABRA, ACTA1, ACTC1, ACTL8, ACTN1, ACTN2, ACTN3, ACTN4, ADPRHL1, AHNAK, AHNAK2, ANK1, ANK2, ANK3, ANKRD1, ARHGEF25, ASB2, ATP2A1, ATP2B4, BIN1, BMP10, CACNA1C, CACNA1D, CACNA1S, CALM1,
CALM2, CALM3, CAPN3, CASQ1, CASQ2, CDK5R1, CFL2, CSRP1, CSRP2, CSRP3, DES, DMD, DNAJB4, DNAJB6, DST, FHL2, FHL5, FKBP1A, FKBP1B, FLNA, FLNB, FLNC, FMNL3, FRG1, GGPS1,
HABP4, HRC, IGFN1, ITGB1BP2, KCNE1, KCNN2, KLHL40, KLHL41, KRT19, KY, LDB3, LMOD1, LMOD2, LMOD3, LOC112694756, LRRC10, LRRC27, MYBPC1, MYBPC2, MYBPC3, MYBPH, MYBPHL, MYH1, MYH11, MYH13,
MYH15, MYH2, MYH3, MYH4, MYH6, MYH7, MYH8, MYL1, MYL11, MYL12B, MYL2, MYL3, MYL4, MYL5, MYL6B, MYL7, MYL9, MYLK2, MYO18B, MYOM1, MYOM2, MYOM3, MYOT, MYOZ1, MYOZ2,
MYOZ3, MYPN, MYZAP, NEB, NEBL, NEXN, NOL6, NOS1AP, OBSCN, OBSL1, PALLD, PARVB, PCNX4, PDE4B, PDE4DIP, PDLIM1, PDLIM2, PDLIM3, PDLIM4, PDLIM5, PDLIM7, PGM5, PKN1, PLEC, POLR2M,
PPP1R12A, PPP1R12B, PPP2R5A, PRICKLE4, PSMA6, PVALEF, PYROXD1, RTN2, RYR1, RYR2, RYR3, SCN1A, SCN3B, SCN5A, SCN8A, SCO1, SCO2, SIMC1, SLC4A1, SLC8A1, SMPX, SMTNL1, SORBS2, SRI, STUB1,
SVIL, SYNC, SYNE1, SYNE2, SYNM, SYNPO, SYNPO2, SYNPO2L, TCAP, TMOD1, TMOD2, TMOD3, TMOD4, TNNC2, TNNI1, TNNI2, TNNI3, TNNT1, TNNT2, TNNT3, TPM1, TPM2, TPM3, TPM4, TRIM63,
TTR, TWF1, TWF2, UNC13D, VCL

Set: CONTRACTILE FIBER
